microRNA set: nuclear pre-replicative complex (GO:0005656)
Species: Homo sapiens
Database: miEAA, GO Annotations indirect mature

microRNAs (4):
- hsa-miR-16-5p
- hsa-miR-1-3p
- hsa-miR-769-5p
- hsa-miR-92a-3p
